microRNA set: cellular response to hypoxia (GO:0071456)
Species: Mus musculus
Database: miEAA, GO Annotations indirect mature

microRNAs (232):
mmu-miR-188-5p, mmu-miR-298-5p, mmu-miR-362-3p, mmu-miR-497a-5p, mmu-miR-152-3p, mmu-miR-1195, mmu-miR-10a-5p, mmu-miR-124-3p, mmu-miR-291a-5p, mmu-miR-709, mmu-miR-384-3p, mmu-miR-503-5p, mmu-miR-297b-3p, mmu-miR-499-5p, mmu-miR-451a, mmu-let-7b-5p, mmu-miR-666-3p, mmu-miR-539-3p, mmu-miR-297a-5p, mmu-miR-210-5p, mmu-miR-212-3p, mmu-miR-758-3p, mmu-miR-466p-5p, mmu-miR-374b-5p, mmu-miR-448-3p,
mmu-miR-1943-5p, mmu-miR-494-3p, mmu-miR-410-3p, mmu-miR-138-5p, mmu-miR-590-3p, mmu-miR-223-3p, mmu-miR-324-3p, mmu-miR-466b-3p, mmu-miR-19b-3p, mmu-miR-31-5p, mmu-miR-125b-5p, mmu-miR-101b-3p, mmu-miR-362-5p, mmu-miR-19a-3p, mmu-miR-3097-5p, mmu-miR-291b-5p, mmu-miR-327, mmu-miR-3074-1-3p, mmu-miR-148a-3p, mmu-miR-669i, mmu-miR-17-3p, mmu-miR-466a-3p, mmu-miR-742-3p, mmu-miR-22-3p, mmu-miR-146b-5p,
mmu-miR-140-5p, mmu-miR-495-3p, mmu-miR-1264-3p, mmu-miR-706, mmu-miR-3105-3p, mmu-miR-365-3p, mmu-miR-1931, mmu-miR-568, mmu-miR-574-5p, mmu-miR-344d-3p, mmu-miR-25-3p, mmu-miR-369-3p, mmu-miR-221-3p, mmu-miR-449a-5p, mmu-miR-466l-3p, mmu-miR-343, mmu-miR-30e-5p, mmu-miR-883b-3p, mmu-miR-665-3p, mmu-miR-425-5p, mmu-miR-511-3p, mmu-miR-204-5p, mmu-miR-466f-3p, mmu-miR-466m-3p, mmu-let-7c-5p,
mmu-miR-741-3p, mmu-miR-466m-5p, mmu-miR-29a-3p, mmu-miR-380-3p, mmu-miR-139-5p, mmu-miR-693-5p, mmu-miR-34a-5p, mmu-miR-3089-5p, mmu-miR-10b-5p, mmu-miR-92a-3p, mmu-miR-692, mmu-miR-466c-3p, mmu-miR-421-5p, mmu-miR-466k, mmu-miR-3473d, mmu-miR-804, mmu-miR-1b-5p, mmu-miR-466f-5p, mmu-miR-338-3p, mmu-miR-342-5p, mmu-miR-132-3p, mmu-miR-466a-5p, mmu-miR-3062-5p, mmu-miR-301a-3p, mmu-miR-181b-5p,
mmu-miR-146a-3p, mmu-miR-370-3p, mmu-miR-687, mmu-miR-122-5p, mmu-miR-381-3p, mmu-miR-544-3p, mmu-miR-329-3p, mmu-miR-92b-3p, mmu-miR-144-3p, mmu-miR-1198-5p, mmu-miR-3082-5p, mmu-miR-3067-5p, mmu-miR-20b-5p, mmu-miR-129-5p, mmu-miR-199a-3p, mmu-miR-24-3p, mmu-miR-1197-3p, mmu-miR-199a-5p, mmu-miR-16-5p, mmu-miR-155-5p, mmu-miR-145a-5p, mmu-miR-466d-5p, mmu-miR-344e-3p, mmu-miR-696, mmu-miR-466e-5p,
mmu-miR-1199-5p, mmu-miR-3072-3p, mmu-miR-205-5p, mmu-miR-669f-3p, mmu-miR-367-3p, mmu-miR-1a-3p, mmu-miR-759, mmu-miR-669j, mmu-miR-883b-5p, mmu-miR-466o-3p, mmu-miR-29b-3p, mmu-miR-23a-5p, mmu-miR-679-3p, mmu-miR-363-5p, mmu-miR-466n-3p, mmu-miR-703, mmu-miR-429-3p, mmu-miR-684, mmu-miR-146a-5p, mmu-miR-466h-5p, mmu-miR-181d-5p, mmu-miR-1192, mmu-miR-667-3p, mmu-miR-466i-5p, mmu-miR-664-3p,
mmu-miR-136-5p, mmu-miR-149-5p, mmu-miR-3473a, mmu-miR-21a-5p, mmu-miR-182-5p, mmu-miR-466i-3p, mmu-miR-882, mmu-miR-466e-3p, mmu-miR-34a-3p, mmu-miR-9-5p, mmu-miR-217-5p, mmu-miR-17-5p, mmu-miR-1904, mmu-miR-99b-5p, mmu-miR-181a-5p, mmu-miR-29b-1-5p, mmu-miR-541-5p, mmu-miR-181c-5p, mmu-miR-340-5p, mmu-miR-27a-3p, mmu-miR-669h-3p, mmu-miR-489-3p, mmu-miR-15a-5p, mmu-miR-3473c, mmu-miR-3078-5p,
mmu-miR-5101, mmu-miR-669k-3p, mmu-miR-669m-5p, mmu-miR-466j, mmu-miR-26b-5p, mmu-miR-876-5p, mmu-miR-466p-3p, mmu-miR-3098-3p, mmu-miR-339-5p, mmu-miR-1187, mmu-miR-182-3p, mmu-miR-216a-5p, mmu-miR-669m-3p, mmu-miR-466n-5p, mmu-miR-5107-5p, mmu-miR-32-5p, mmu-miR-345-3p, mmu-miR-18a-5p, mmu-miR-1912-3p, mmu-miR-335-5p, mmu-miR-26a-5p, mmu-miR-486a-5p, mmu-miR-466q, mmu-miR-27b-3p, mmu-miR-126a-3p,
mmu-miR-467g, mmu-miR-335-3p, mmu-miR-101a-3p, mmu-miR-7b-5p, mmu-miR-466d-3p, mmu-miR-106a-5p, mmu-miR-5135, mmu-miR-1892, mmu-miR-34c-5p, mmu-miR-712-5p, mmu-miR-29c-3p, mmu-miR-34b-5p, mmu-miR-466l-5p, mmu-miR-883a-3p, mmu-miR-467f, mmu-miR-210-3p, mmu-miR-363-3p, mmu-miR-5120, mmu-miR-143-3p, mmu-miR-195a-5p, mmu-miR-1298-5p, mmu-miR-200a-3p, mmu-miR-150-5p, mmu-miR-93-5p, mmu-miR-185-5p,
mmu-miR-107-3p, mmu-miR-876-3p, mmu-miR-216b-5p, mmu-miR-214-3p, mmu-miR-20a-5p, mmu-miR-674-5p, mmu-miR-206-3p
